Lymphocyte cells, Yolk sac
Homo sapiens, singleCellBase

Subtypes: Innate lymphoid cells (ILCs); Lymphoid-related
Papers: Deciphering human macrophage development at single-cell resolution
Tissue: Yolk sac

Markers, PMID 32499656 (1):
RORC

Markers, PMID 32499656 (2):
- CD7 (CD7 molecule)
- IL7R (interleukin 7 receptor)
